Organism: Schizosaccharomyces pombe
Source: Gene Ontology annotations
Aspect: biological process
Evidence codes: IBA biological aspect of ancestor; IEA electronic annotation; ISO sequence orthology

Genes annotated directly (2):
- nup82 (linker nucleoporin Nup82): involved in, IEA; IBA
- sda1 (SDA1 family protein): involved in, IEA; IBA

Genes annotated directly: involved in, IEA (4):
- ubi1 (ubiquitin-60S ribosomal protein L40 fusion protein)
- ubi2 (ubiquitin-60S ribosomal protein L40 fusion protein)
- rpl101 (60S ribosomal protein uL1)
- rpl102 (60S ribosomal protein uL1)

Genes annotated directly: involved in, IBA (4):
- crm1 (karyopherin/importin beta family nuclear export signal receptor Crm1)
- nmd3 (export adaptor Nmd3)
- nup120 (nucleoporin, WD repeat Nup120)
- spi1 (Ran GTPase Spi1)

Genes annotated directly: involved in, ISO (5):
bud20, mex67, nog2, SPOM_SPCC23B6.02C, SPOM_SPCC613.08

GO term: ribosomal large subunit export from nucleus
The directed movement of a ribosomal large subunit from the nucleus into the cytoplasm.
Identifier: GO:0000055
Synonyms: ribosomal large subunit export from cell nucleus; ribosomal large subunit export out of nucleus; ribosomal large subunit transport from nucleus to cytoplasm; ribosomal large subunit-nucleus export
Parent terms: is a ribosomal subunit export from nucleus
